Organism: Homo sapiens
Source: Harmonizome dataset GWASdb SNP-Phenotype Associations
Set type: phenotype
Association: gene-phenotype associations by manual GWAS curation
Measurement: genetic association by data aggregation from genome-wide association and other genetic association studies

Genes (341):
ZFAT, NOS3, PRKCE, PRKAG2, HK1, TMPRSS6, ATP2B1, UMOD, ARHGAP42, BAG6, LPL, GPR39, HFE, MYO6, GCKR, TFR2, BUD13, MACROD2, NELL1, PLCE1, PAX5, LRRC7, APOA5, FCRL1, CACNB2,
NELFCD, PRKCA, VTA1, ZNF618, TGFBR2, XRCC4, NFIB, PIEZO2, GSTCD, SLC39A8, MEF2C, FES, NLGN1, ASPG, AGBL1, GDF3, PLG, LOC339529, ARHGAP29, FLVCR1, CCAR1, ALX4, DDX50, RORA, MYH11,
VPS37A, PREX1, SEC31B, GPC6, CUBN, SDCBP2, KCNMA1, UNC5CL, CNTN4, TMC6, CNTNAP5, AK5, ARHGEF38, MPPED2, WWC1, EYA2, KDM4A, SLC35F1, SLC9A9, MSRA, MPZL3, FMN2, ARMC9, TNR, MIPEPP3,
GRIN2A, ITGB3, SLC24A3, LOC643339, CMTM8, CHD2, PCDH15, ADAMTSL1, GPATCH2L, MYO1D, ADARB2, MIDEAS, COL8A1, TLE1, SYNE1, DNMT1, FCRL2, TRIM54, EFCAB11, YEATS4, ARRB1, DPP10, SLC4A10, C8orf34, BMPR1B,
TSPO2, THSD4, PACRG, UBQLN1, EML5, FSTL4, ZNF221, STOX2, PHB1, AGO2, EXOC4, PHF10, CYP19A1, ODR4, CNTN5, MPV17, JAZF1, PKD1L1, ADAM12, SLC39A11, SLCO2B1, PLCB4, CMTM7, CTNNA3, WDR4,
NPAS2, ARPP19, RNF125, TF, COL23A1, PRKG1, CD276, PVT1, SERGEF, IDNK, PPP2R2C, ST3GAL5, COL4A1, RHOBTB2, GALNT18, LNX1, INTS12, CCDC180, FRMD4A, ADD2, UNQ6494, CHN2, PMS1, TP63, DNAH5,
MIR1-1HG, UNC13C, HOTTIP, HPCAL1, GAB1, MAPK10, SLIT3, CACNB4, FRMD6, ETV6, FAM120A2P, LARGE1, SEPTIN9, CHODL, CAMK1D, DPYD, SLC5A6, CD163L1, CYLD, COL28A1, FTO, ANO2, GBGT1, EIPR1, EFEMP2,
CCSER1, THSD7A, PHTF2, PKHD1L1, RGS7, LEKR1, NTN1, PTPRD, ING3, SOX5, PPM1K, CDIN1, CSF3R, CROT, ATRAID, CELF5, MSI2, LOC285000, RBFOX3, CASP3, CTDSPL, EPB41L2, TMX4, FSCN1, NAA50,
LHFPL3, CWC22, MRGPRE, MYT1L, BRSK2, SLC22A23, SAMD12, ACOXL, MALRD1, CACNA1C, BEAN1, MUCL3, PALLD, VCAN, PBX3, EXT2, DNAJC13, HACD3, USF3, SORCS1, EMX2OS, TSPYL6, ZBTB16, RET, MATN2,
PLA2G4E, SMARCD2, SGCD, STK39, TRIM58, IMPA2, CAMKMT, ERG, NXPH2, FIP1L1, PRKD1, CDH13, NRXN3, PLCB1, SP4, ZNF26, SRPRB, STARD13, IFTAP, ANKRD55, CAD, MYO3B, COL4A2, MED12L, RNF216,
DNAH8, ZNF84, MTMR2, ITGA1, MAGI1, LPP, SPACA3, ZNF891, AKAP13, ATP6V1A, RAP1GAP2, EEF1A1, DNAH9, CSMD1, SHISA9, CR2, MARCHF10, PRKG2, SYK, PPP2R2A, AGAP1, BORCS8-MEF2B, SGSH, LOC644838, MECOM,
CCDC59, MYO10, GCNT1, GALNS, FRMD4B, HS3ST1, MCM10, WDR7, NCKAP5, DOCK5, ASTN2, TSHZ2, EXOC5, FAM81B, GAPVD1, ZNRF3, ADAM19, UTRN, PRKN, DDX42, U2AF1, MAP3K8, ZFR2, ANK2, TAFA5,
RAB3C, PEX5L, GPATCH2, STRADA, BABAM2, PHACTR2, DOCK1, PSMC5, KALRN, SNTB1, METTL25, SLC38A3, ABCC1, CREB5, ATP1A4, GLRA3, SHB, KCNN3, ESRRB, TRAF1, WSCD2, NIPBL, PDILT, ERCC6L2, FAM76B,
CPLANE1, CEP57, HS3ST4, M6PR, ZNF45, CSMD3, SLC8A1, ABCB11, CLEC12B, THRB, PLEKHG1, SRGAP1, DSCAM, TMEM233, SNX29, DRD2

Gene list: hypertension
Persistently high systemic arterial BLOOD PRESSURE. Based on multiple readings (BLOOD PRESSURE DETERMINATION), hypertension is currently defined as when SYSTOLIC PRESSURE is consistently greater than 140 mm Hg or when DIASTOLIC PRESSURE is consistently 90 mm Hg or more. (Experimental Factor Ontology, EFO_0000537)
Link: http://jjwanglab.org/gwasdb/gwasdb2/gwasdb2/go_trait/HP:0000822
